GO0004499 n n dimethylaniline monooxygenase activity
Mus musculus, miEAA, miRWalk GO mature

microRNAs (1):
mmu-miR-362-5p
